Factor: MBD4 (methyl-CpG binding domain 4, DNA glycosylase) (part 9 of 11)
Species: Homo sapiens
Database: GTRD 20.06
Method: at least one ChIP-seq meta-cluster of the factor in the promoter, -1000 to +100 bp from the transcription start site

Bound genes, continued:
ENSG00000250350 NRF1 ENSG00000254247 BTC ENSG00000224988 FANCA FAM120AOS ENSG00000218586 CCDC180 RNU6-210P RNA5SP158 TRNP1 ENSG00000255790 HES5 AL049775.2 P2RY6 MLH1 CLEC18A SPNS2 ENSG00000274500 AC007686.2 GRID2 VASP KANTR FAM117B
ENSG00000256100 LOC124900311 ENSG00000254114 ENSG00000255330 RNU6-931P ZNF75D AKNAD1 GALNTL5 TRDJ1 ENSG00000225069 LOC128071543 CCDC86P2 TBPL1 MYO16-AS1 STARD9 USP20 ENSG00000244321 KDM2A TMEM65 HOXC8 CCL7 AC107072.1 STARD8 FIRRE OR4Q3
ZFYVE21 NUDT16-DT SHANK2-AS1 TRDN-AS1 PTPRS ENSG00000228322 ENSG00000270846 AL035706.1 AC068675.1 HBAP1 AC099681.2 SDC4 RANBP3-DT ELOCP22 ENSG00000251445 DIMT1 AC008250.2 AC090044.1 ENSG00000115239 AC023137.1 RNU7-57P CHADL AC093702.1 AC108863.2 CA2
AL391069.3 GPRC5C LINC02410 THOC2 TMEM255B PTMS ENSG00000237158 RBM33 RN7SKP260 METTL24 FBN3 ACADSB AC010907.2 EPM2A ENSG00000264920 ZNF711 ENSG00000276556 AC004895.1 LOC100420864 IGLV4-69 ENSG00000242849 USP29 LINC02884 NUP98 EIF4H
NUF2 SDHC LOX ENSG00000231907 RBM12B BCAP29 RN7SL172P CFAP97 POLE VPS11 FLOT1 RPL37AP9 AC116348.3 GATA3-AS1 CNR2 SNORD59A SNF8 ENSG00000259702 ENSG00000236988 NBEA ITPKB IQSEC1 KRTAP13-2 PGK1 TTC9C
CTXN2 FLOT2 CTNNBIP1 DDX18P2 AIP LOC391798 EBF2 ENSG00000231300 AC011481.1 GLO1 LOC100128770 DISC1 LOC124900792 MPHOSPH10P1 CDKN1C ST20 CEBPZ PRRG2 TMCO6 TIGD5 TMEM230 ENSG00000245112 ENSG00000224896 ARPC1B ENSG00000258623
AC092813.1 INIP ZNF32 RN7SL561P MIR320C1 TRMT13 H3P32 WWC2-AS1 RCCD1 ENSG00000248511 RNU1-5P UCHL5 ST7L ENSG00000281655 BCL2L12P1 SCN1B ENSG00000280050 DSG2 PWP1 ENSG00000249359 SINHCAF AC008738.5 C2CD4D ENSG00000224187 PALM3
KIF21A ING3 ABRACL SEC63P1 DHX35 FAM24A S100PBP RNASEH2C EHMT2-AS1 XIRP2 LRRC45 HLA-DRB1 ATG14 FLT1P1 MRPS5P4 NBPF15 ENSG00000273189 AL357500.1 LOC100287498 MRPL35 PHC1 PLCXD2 FAM20A RPS12P6 ENSG00000259023
BSN PRRC1 LINC01331 PPP1R12B LYSMD1 ENSG00000225650 PPIL6 ABHD16B SCARNA7 NRAL ZNF816-ZNF321P LOC124908064 ENSG00000231996 NAGPA-AS1 EPRS1 LINC02683 IPMK ENSG00000249649 ENSG00000281781 AC068724.1 DDAH2 IFI35 TSPAN12 SMIM24 USPL1
AP001160.4 TUSC3 EIF3LP3 ENSG00000280354 LOC124904721 PLXNC1 PSMD5 SULT6B1 AP000786.1 HMGB3P16 ENSG00000253821 SPCS3 LIPT2-AS1 GAR1 AL450003.1 AL662844.3 R3HDM1 TMTC3 TMEM131 KLRF2 AP001020.2 PTP4A2 PRDX6 SLC71A1 AC012409.4
LRRC31 RNU4-75P ENSG00000283583 LOC105377862 ENSG00000253227 AP001453.2 EPN2-AS1 TCFL5 AC010280.1 INPP5J PRSS58 ATF5 ZBED1 ZNF581 ZCRB1 TACSTD2 ZNF335 LOC105374524 TOB2 ENSG00000235609 MINDY3 FAM107A SEC61A2 SLC4A3 OTOR
MAFK NRBP2 LINC01753 LOC105372244 SF3B1 ENSG00000274874 APPL2 ENSG00000229201 RPL6P2 RORC RALYL GRAP2 SMIM10 LINC02192 ALG10B ENSG00000283269 ENSG00000258802 PCDHGB4 AC122108.2 ENSG00000230067 IGHV3-66 PPBPP2 ENSG00000226843 MYHAS ACY1
SLC9B2 MIR4515 MRPL33 DKKL1 MRPL27 LAP3P2 ENSG00000228547 SRC RNF123 PEX13 OR4K6P PRELID1 ENSG00000280093 MIR4719 LINC00528 PRTFDC1 GMCL1 AC011462.3 CST9LP2 EML4 ENSG00000218561 PDCL ERLN LOC100506937 GDF2
ENSG00000279753 AC117569.1 OTUD4 HMG20A PCDH1 ZSCAN31 LOC124904546 RNVU1-28 ENSG00000279495 CDIN1 PRKCZ-AS1 C9orf40 AC080013.5 CDK8 ENSG00000272721 LINC03034 CARNMT1 TRAV1-1 FAM174B RN7SL267P GLUD1 CCDC141 KCNV1 LINC03152 DCTN6
ZBTB44-DT AC009560.1 ANPEP TIMM10B ZNF526 AL020994.1 LOC124903931 MSH5-SAPCD1 ENSG00000230428 VBP1 AL353740.1 PIGV WWP2 ENSG00000236583 MRFAP1L2 FAM133GP ENSG00000271338 LOC100421257 BATF3 LINC01022 AF106564.1 ENSG00000232608 ENSG00000261232 ENSG00000261804 LOC105375972
ENSG00000218868 OR2A12 ENSG00000226386 ENSG00000279579 RRM2P2 TGFB3 SANBR AC013762.1 LINC00862 MIR578 ATP5F1B CCN6 SLC15A5 ROM1 YIPF4 MYCL FBL ENSG00000251535 TRAPPC11 KIFC1 LRRD1 ENSG00000230385 ENSG00000279453 PIGF SFXN3
MIR499A RNA5SP440 ERP27 GATAD1 MIR106B ENSG00000224570 DELEC1 N4BP2L1 DNAJC21 CPXCR1 RPS26P49 GPR150 ENSG00000266153 RNU6-951P IFT27 ENSG00000265316 AC096642.1 PROCA1 RNU6-917P MEAK7 RTF2 CHST15 ABHD3 CFAP70 FBXO3
TARBP1 ENSG00000260664 BROX VAC14 AC112220.2 HSPA5-DT ENSG00000249898 ENSG00000229999 ENSG00000232873 DLD MGRN1 ENSG00000223724 LMAN1L OR1E2 ZNF75A HDHD2 ENSG00000261424 NALF2 ENSG00000267319 ENSG00000263958 HCG27 ACOT2 DCAF6 B3GNT8 IGLV8-61
BLTP1 GBP4 RILPL2 LINC00410 DBT CHERP LINC02432 CREB3L2 EIF3H CAB39P1 AC009228.1 AC013733.1 AC090518.1 STX16 UBE2T ENSG00000224032 HSPB3 QRICH1 LOC100996437 DOCK3 ENSG00000257897 ETS2 PRR16 ENSG00000225386 RXFP2
CDH13-AS2 EVPLL TMEM68 AF121898.1 ENSG00000240992 RHEB DPP7 ENSG00000257920 ENSG00000231952 EIF4G2 KNTC1 ZBTB35 LINC01446 ENSG00000283138 GALNT15 RPL21P47 ENSG00000229036 RPS3P1 FAM86KP ENSG00000263013 LINC01336 ENSG00000228750 TRGV5 C1QTNF2 AP001469.3
RALY ENSG00000279696 ENSG00000229498 ENSG00000223012 AP003027.1 AC007349.3 AC073610.2 RNU7-42P PDPK1 FLNA SAXO6 DPT ENSG00000246283 PUS7 MOB3B CLK2 LINC01531 CCDC80 KLRG2 AC105450.1 NRBP1 C6orf47 KRTCAP3 ENSG00000276105 UCKL1
IFT38 GIMAP3P ERI3 VIT THEMIS ATRAID BNIP3P16 RNF167 RNA5SP397 ENSG00000278941 ENSG00000274409 DARS2 PSMD8 LYN GJA8 PLAC9 ESCO1 ENSG00000275630 SPATA13 HNF4A-AS1 DNA2 RFWD3 IL6ST-DT LINC02579 RPL17P29
RNU4ATAC11P SNRK GTSE1 RNF224 AC015849.3 BLZF1 MIR365BHG NLRP4 GPS2P2 PSMB11 CMC1 PEX26 SLC6A1-AS1 RNA5SP334 ENSG00000124224 EIF4EBP2 RN7SL738P ENSG00000270604 AC008406.3 CD24 ENSG00000279086 ENSG00000283619 GTF2H1 AC116351.2 PVRIG
LINC02817 AC083843.3 MPP3 CDC50B PBK RPS26P59 RNU6-1082P ENSG00000267239 AC006441.3 ATPSCKMT FOXM1 HOXC12 SH3BP4 KCND1 AC005100.1 ENSG00000235028 H1-8 AP000919.4 ENSG00000237373 JAML SALL4 ENSG00000172974 AC008443.4 ABHD14B PPIA
RNF114 AL354707.1 RPS3AP23 RNA5SP137 DCAF16 LINC03053 ENSG00000226074 CPED1 FAT4 GIPC2 ENSG00000280352 SLC25A17 HSPB9 DAZAP1 MROH8 ENSG00000254776 SNORA73A ENSG00000258557 AL353622.2 ENSG00000226558 GPC1 MIR4681 ENSG00000233934 ENSG00000262304 OPHN1
AC100793.2 LINC01687 AC011472.3 AL353771.1 RNF141 CCDC32 G6PD AL021408.1 BLOC1S2 FBXO8 ENSG00000224043 ENSG00000235278 AC078828.1 AC103876.1 RNU6-219P CPSF4L PLVAP GOLT1B ZNF446 GCLM FOXRED2 USP7-AS1 ACSBG1 ENSG00000238077 AL356580.1
ZNF365 ENSG00000215367 H4C4 AC010445.1 RNU6-321P CCNF ENSG00000215452 TBX18-AS1 EMB ENSG00000268889 ENSG00000257228 ZNHIT6 AC024257.1 ENSG00000283635 ENSG00000280088 RANGRF ENSG00000213025 ENSG00000256346 MACROD2 DDX42 MIR4425 ENSG00000202216 AC079779.1 OR2V2 PYCR1
ENSG00000276302 KIAA1958 AC016773.1 MMP26 MRPS5 ENSG00000272967 HELZ AC020891.1 LOC124900425 ENSG00000231020 TOB1-AS1 MAN1C1 ZFAND2A ENSG00000272524 RNU6-952P CXCL2 TNFAIP1 IFIT3 LINC01886 ENSG00000218682 AL355810.1 ENSG00000255663 HGH1 ENSG00000263370 TSPAN32
GNE RNU6-497P IMP3 CHRM1 CENPK AC100827.4 SNORD118 ENSG00000283356 PJA1 TAP1 ADM DAPK1 RPL26P28 ZNF395 DRC4 HMX3 OTUD3 AC092069.1 OASL LRRC8B LINC02223 CACNA1A RGS6 GTF2F1 REEP4
CNNM4 ZWINT TMEM63A LOC730668 ENSG00000228999 ENSG00000270412 RNU6-535P ENSG00000234680 AC122688.2 LINC01428 SLC27A3 SLC5A4P1 LINC01028 TTTY14 ENSG00000225885 ENSG00000275033 PRDM4 SDHAP4 H2AC7 IDH2 SIDT1 PHGDH PLD2 RNY1P9 FITM1
ENSG00000280268 SECISBP2 RN7SL615P SH2B1 SLC16A13 ENSG00000278678 CYB5R5 ENSG00000263345 SPTSSA AL157888.1 SKA3 SCN5A ENSG00000197182 PCBP2P4 ENSG00000279333 MIR1268A OR7E23P RNU6-396P TRIM26BP RPS19 ONECUT2 AJ006995.1 ENSG00000229814 ENSG00000223946 IFITM10
SPATA8 ENSG00000281571 GMPS ENSG00000279790 AC067747.1 AC123768.2 MORC2-AS1 KIAA1586 ENSG00000259953 RMND1 AC007563.2 RNU6-295P TASOR2 ENSG00000270726 ENSG00000226987 NKX2-8 PLEKHA8P1 GPR137C CHRNE ENSG00000255819 USHBP1 TRPC4 TCAIM REG4 ENSG00000249152
DHX40 ENSG00000230373 ENSG00000274949 ENSG00000229805 ENSG00000273270 PRELID3BP8 PRKCE GSTK1 ENSG00000236751 ENSG00000250905 BAG6 NDUFV3 RPL21P2 PANK2 AL161668.1 SNRPA1 PLEKHG2 ADRA1B USP22 FBXO36 OTULIN-DT ENSG00000273750 COL4A3 RNU6-169P C6orf52
ZFX FUZ CCKBR SLC11A1 POP5 TMEM14C STK11 ENSG00000254481 PXN ENSG00000259265 ENSG00000235619 ANKMY2 NAV2-AS4 AC087633.1 AC063919.1 RNA5SP467 ENSG00000230533 PTGES2-DT SPMIP3P1 GLT8D2 RNF149 ENSG00000250692 RTL5 DCAF7 ENSG00000213904
RN7SKP89 KLK2 HSPA12A-AS1 YJU2B ENSG00000254555 PITPNM2 ZNF224 LINC00547 AL357873.1 IRX5 LRRC37A3 SWSAP1 RNU6-611P IGHD6-13 LINC01411 ENSG00000235214 ENSG00000233876 NCKAP5L LOC124900366 HMX1 IRS2 NTN4 SLC35F6 LLGL1 AMOT
ENSG00000229694 ENSG00000264296 SKI HLTF-AS1 EVX1 LINC00698 ENSG00000270258 ENSG00000269172 ARX NSL1 LOC124904048 NEMP1 HCRT AGR3 TRIM3 GPI FAM167A-AS1 LINC02577 TSPAN3 RHBDF1 LINC02560 CEP350 UBE2J1 AC027451.1 ENSG00000281760
ENSG00000269026 BRD8 COMMD10 CACNA1G-AS1 LOC100288637 EXOSC8P1 RPS7P12 ENSG00000230091 LOC101928952 SHISA5 NAP1L1P3 ENSG00000240704 R3HCC1L TAFA4 SAMM50P1 MORN3 ITK ENSG00000261487 EGLN3 MIR615 SRRM2-AS1 DLX2-DT TNFAIP6 RGSL1 RPS15AP29
LRMDA DIABLO TRABD TCEAL5 BPGM SRPK1 CYTIP TXNL4B DCXR-DT DRG1 PRKD2 ENSG00000267097 INSL4 GOLGA2 BTBD8 NUP93 AC010319.3 TBC1D1 NAP1L4 AC007952.6 KRT18P65 TRIM2 ENSG00000275314 FOXK1 TOR2A
AL390778.1 TINF2 SERPINE2 NXT1 MXI1 KATNBL1 PRKX ZSCAN9 VAMP5 MIR1245B AC010163.1 AC131210.1 ENSG00000221857 FNTB RNF144B RNU6-1159P MT-ND4 DNAJC8 MIR4478 AGK-DT NSMF HPX H2BC26 IDH1-AS1 ENSG00000229518
SNORA72 ATP13A1 NDUFA12 SLFN12L NLRP3 ENSG00000224172 PMEL RPS27AP3 OR13E1P CHD5 LOC124906209 BLK ENSG00000227201 SAT1-DT INSM1 IQGAP1 USP3-AS1 ELF4 LSR NPY5R AC069023.1 ENSG00000243243 KIF20A KCNN2 QPCT
AC005696.1 REM2 ZSCAN23 ENSG00000204791 MLF1 RGS5 ENSG00000133808 AL136146.2 RPS10P1 ENSG00000268790 ENSG00000280401 LINC01315 MPRIP RNF39 FAM87A LRRN1 IGKC OR1L4 ENSG00000267280 NUDCD3 TMEM196 SLC39A9 RPL18P8 KIAA0513 ZNF354A
ENSG00000259984 KLK6 GPN3 BIRC2 ALMS1P1 AC005901.1 MOGAT2 MAN1B1-DT ENSG00000271621 DUS4L BACC1 SFXN2 LMF2 PNRC2 ENSG00000236539 AL023581.2 AL034347.1 DRP2 RAX SEMA6D-AS2 SNRPB2P1 DNAH17 LOC124903670 TSTD3 CDH5
ARHGAP42-AS1 AC087289.2 KIF1B ENSG00000274864 ZNF320 FAM90A1 AL133410.2 AKAP11 INAFM2 RNU1-30P LOC105373953 ENSG00000251844 TRADD SND1 DLG3 AC005013.1 PTP4A1 RPL13AP22 AC135371.1 SNTA1 ENSG00000230256 VPS9D1-AS1 ENSG00000279827 ENSG00000227438 RFX2
ENSG00000228358 ILDR2 ACAD10 ENTPD7 AC091564.3 ENSG00000241228 PDS5B SNORA8 DCAF8 GPR162 FLNC-AS1 AC100775.1 ENSG00000228019 ACAD8 ENSG00000256667 AP002336.2 AL161729.3 ENSG00000258384 SLC9A8 TTLL3 RNVU1-7 ACTN2 ENSG00000253665 STAT5B RPL10P13
SERPINA7 TFAP2C ENSG00000237249 AC024909.1 GMPSP1 ZIM2-AS1 ENSG00000251322 RHBDD1 ENSG00000120341 ENSG00000229672 ZNF814 ENSG00000228437 GPX8 SMIM47 ANKRD49P2 RNU6-548P BORCS7 ZMYM5 LOC100289230 ENSG00000259564 CIMAP1D MTND5P30 CYBA ENSG00000259755 SAE1
RPL10P12 ABT1 UAP1L1 GAPDHP50 ENSG00000270982 LINC03014 NPSR1-AS1 PRMT7 TRBV29-1 AC007881.3 REV1 MAP3K4-AS1 FAM8A1 MIR6089 LOC124900394 KCNA3 MLKL GPLD1 NSD1 ODAD1 ADGRA3 AC011603.3 MAFA ENSG00000272657 TIMP2
CAP1P2 AGPAT3 ROPN1L ENSG00000279621 PEMT AL589990.1 DENND4C PRICKLE2-AS1 NGRN FXYD6 SLC1A4 RBAK ENSG00000227176 WDR86-AS1 ATP6V1B2 ICE1 LOC101927575 CPA1 PTPRA RAB11A ENSG00000279675 MIMS2 CCDC88C TG MIR3190
AC018635.2 FERRY3 RPL34P6 AC119800.1 FLAD1 ENSG00000203497 KLRC2 PHF14 WDR75 NUBPL SMAP2 PRR36 ENSG00000196593 LOC729707 ARHGEF2 LOC100420116 AC139493.2 AC025754.1 ANKRD26P4 MYL2 RHOXF1-AS1 ENSG00000276058 SON MARCHF3 CEP120
RNU6-1296P ANKAR ENSG00000250080 CMTR2 ENSG00000260493 ENSG00000277320 E2F8 GPR148 LINC01634 SPEF1 AC245041.2 SEMA3D RABEP2 CFL1P1 STAB2 AC009318.3 AC106799.1 MIR574 MIR6083 SPNS3 ENSG00000265342 ENSG00000229539 RLN2 LOC107984948 MIR6745
AC067751.1 AC093732.1 BHMT SELE AC016526.4 TRIM42 AC147651.3 PRRT4 ARMC5 ITFG1 AP006748.1 CAD LINC02261 LINC01736 PLAAT4 SASH3 SELPLG ENSG00000251345 FAM86DP ENSG00000234189 LINC00237 LINC01145 ADCY6-DT CAPSL-DT L3MBTL3
DCTN5 ENSG00000254013 ENSG00000233723 SH3PXD2A-AS1 SLC35E2B GPR85 FAF2 MYRF AC022146.2 RNU6-712P TTLL1-AS1 AC005154.4 PCDHGB2 MIR5588 LINC02148 AC069234.4 ENSG00000227054 WHAMMP4 RORA WNT6 ENSG00000230695 ZNF17 GEN1 IQCF1 LOLI1
ARHGAP21 ENSG00000237606 ARL3 ENSG00000237212 SF3A2 RNA5SP74 TMPRSS7 STK10 LOC100996660 ENSG00000271343 ENSG00000224760 LRRTM2 EPHA8 H6PD AC026391.1 ENSG00000227803 IMMP2L RPS21P1 MIR767 NCF2 ENSG00000237166 ENSG00000249776 PTPN12 ENSG00000278934 AC110792.2
AC009041.4 ADO STK4-DT ELF2 MTCO3P17 AC129492.2 FNBP4 AL158211.2 ENSG00000236474 MROH2A MORN1 ZNF862 ENSG00000261614 ZNF79 AC011510.1 RNU7-47P AFAP1L1 AL356756.1 RUNX1T1 AC005256.1 RNU7-194P SPATA6 ELOA-AS1 HAS2-AS1 LOC105375366
RNU6ATAC39P PRKG1 LINC02583 AC004982.1 TTC12 LINC01305 NPHP4 ANKRD12 LINC02590 ENSG00000280282 UHRF1 MIR3199-1 GBP1P1 KILH BTN3A3 STK17A ENSG00000254310 ENSG00000277460 LINC03235 RNU6-920P NOL11 BRAT1 RN7SL282P IFT70B ARHGEF26
ATF6B ENSG00000271198 LINC01553 PTPDC1 AC021739.2 GSAP CCDC22 P3H4 SNORA7B DNAAF11 BTLA AK6 CACTIN GDPD1 STT3B ENSG00000187534 PCDHGB3 ENSG00000258538 SIM2 ZNF594 RN7SL760P RHPN1 ENSG00000277311 LINC00160 LINC02620
IGHVII-30-21 ZNF667 KCNF1 GPR160 ENSG00000224466 MAMDC4 LEPROT IL1RAPL2 ENSG00000238259 ZSWIM1 ZNF227 ENSG00000211643 ODAD4 LOC105370906 TMSB4X SLF1 RPL7AP38 SPEG DAP-DT PSMD6 GAST SNORD12 AC005034.2 AMY2B ZNF876P
ERBIN MGST2 CCNO-DT RENBP NIPBL NFXL1 ADH1C CDT1 RN7SL554P MIR3943 ENSG00000251431 MOB1B CCDC137P2 SLC26A3 PLA2G2C ENSG00000252192 ENSG00000276507 STIMATE AC093904.4 LOC100505942 RBM3 GNPDA2 SNURF CPM CHMP4A
ARMH1 ENSG00000283515 CPNE2 ZDHHC20P1 RCAN2 COL5A1 KLHL36 TRIM7 GAR1-DT RN7SL82P ASS1P5 MRAP2 ENSG00000263682 DET1 PEAK1 MTARC2 SAPCD2P4 B4GALT5 PAH ENSG00000273942 AC024075.3 DNAJC7 IL5RA AL158055.1 OR52E7P
FMO11P SERP1 CERS4 C8orf74 MRPL10 AC004069.1 RNU6-993P ENSG00000279244 DENND11 PLD1 LINC02186 ZCCHC12 AL022157.1 AC078842.1 ENSG00000275227 ZMIZ1-AS1 LIG1 ZNF234 AURKB LOC105370969 C10orf95-AS1 LOC124900408 RNU6-886P ENSG00000266844 EMSY-DT
CDC25C ENSG00000229007 OR4A44P ENSG00000274855 NDUFA9 AC002398.2 DSC3 ST18-AS3 CRKL NOX4P1 MDFI EDIL3 STXBP3 AP001267.4 CLCN3 ENSG00000273701 hsa-mir-423 ENSG00000256927 RNU6-1146P PKD1P6 AL356311.1 AC073575.1 NFKBIA DHX30 FIS1
RUSC2 AC131902.1 ENSG00000237653 LOC124901355 CEP152 TMEM9B AC018450.1 AC007405.2 ZNF773 CFAP45 SESN3 KIF15 HAPLN3 DIMT1P1 AC017100.1 RNF128 NIBAN3 KRTAP5-14P KRTAP5-3 EEIG2 FRG1JP H3-3A MIR16-2 HADH AP000432.1
CNKSR1 AP2A1 SLC15A4 TRAF3IP2 PHF7 AC079790.1 AL136301.1 PRPF31 ENSG00000233045 AC026191.1 SGCA SLC38A11 AP003419.2 CRBN ENSG00000272822 GCNT2P1 TMEM176A MTND4LP3 ENSG00000258851 MYCBP2-AS1 AL359081.1 PWWP2A LINC01005 DENND5B-AS1 F2
ZNF519P4 ZFYVE28 PPP1R7 ENSG00000234683 AL034376.2 OR10AE3P ENSG00000214200 MRPL24 ENSG00000178457 TRIM62 AP002815.1 PPIC PHF20L1 SHBG CD2BP2 SEMA5A ENSG00000250222 ACE MIR3074 Z82214.1 SLC25A53 NSUN3 NOD1 WNT5B KDSR-DT
LAPTM5 RPL7P49 DDX47 LIN52 STAMBPL1 FOXL2 AC025423.1 ENSG00000279179 DPP6 RNU6-1019P SLC39A1 AC123595.1 DHRS4-AS1 FRMD4B AL583722.2 ZCCHC8 RNU7-48P TBK1 AC025030.2 ARPC1A OOSP2 ECM1 ECT2L MADD MPC1
TAF7 TNNC1 ZNF761 AC092620.2 SFR1 MIR139 FA2H ENSG00000213177 ENSG00000231726 CHRNB3 PTCD1 GALNT10 RNU6ATAC8P AC135050.4 LINC01819 ALYREF GRPEL1 AKR1E2 SCAMP1-AS1 SSU72 RN7SKP85 AC004854.2 HAS2 CCDC170 USP50
AF131215.7 MIR425 MTHFD1 AC007652.1 HOATZ SLC1A3-AS1 PCNX3 PYCR3 NEDD4L NPNT AC139149.1 UBBP4 RUBCN RO60 TBX4 ENSG00000230703 SUPT7L SERINC4 KRT84 C11orf98 ATAD2B ACTC1 H3C8 PLCL2 REP15
ZNF431 RFX5-AS1 LOC107984365 SCN2A AC007423.1 SPINK7 CACNB1 JARID2-AS1 AC005355.1 PHLDA2 ARHGAP42 AC087164.1 BAMBI BCL2L1 TLR5 MIR3127 NCK1-DT ENSG00000237821 AC055811.1 NOS3 ZKSCAN5 AC097641.2 OR9R1P AXL SLF2
AL512652.1 GSK3B-DT RPSAP33 CDKN1A BARX1 TPRG1L MIR1206 ENSG00000253496 LINC01132 NUDT16 PYY2 ENSG00000227725 PRRC2C ENSG00000260927 HSD17B13 ENSG00000255864 RNA5SP71 COX7A2L ENSG00000226455 IL17D ENSG00000251171 ACP6 MIER3 MAB21L3 MIR4521
LOC124900351 FAM86JP AC099520.2 METTL1 AC233992.1 LATS1 AC008622.2 NTF3 ENSG00000220343 MIR505 RNU6-466P ENSG00000156273 LOC100421775 MIR5688 C20orf144 INMT-MINDY4 RN7SL434P LINC03099 FIBP H3C7 LINC01779 MIR1291 TUBA1C ENSG00000229761 RGS10
IQCE SYN1 HEXIM1 DUX4L18 ENSG00000279365 AKAP19 OSBPL11 ENSG00000253720 MAMDC2-AS1 DNAL4 RN7SL811P PPY DIS3L2 MAP3K3 PMPCB CSTPP1 EEF1DP5 ADGRE5 SPAG6 FBXO42 PTPN22 RNU6-797P MCHR2-AS1 RNU1-77P RELN
CEP44 MIR3166 LOC124900243 ENSG00000279880 TMEM259 FOXL2NB ENSG00000250961 ENSG00000251285 P4HA1 PAPOLG NEUROG1 PIK3R1 DBI AC127459.1 AL137026.1 ANKRD54 TWIST2 RPS17P6 ENSG00000221042 AC073283.1 ENSG00000259215 RN7SL4P ENSG00000257569 MIR593 ZNF37A
AC044798.2 ENSG00000259459 MATN3 MCM8-AS1 SCFD2 SNRPE EPS8L2 PLEKHO2 ECSIT ZCCHC2 AC010185.1 ENSG00000234279 IFNA21 ENSG00000253528 MIR3926-1 ENSG00000232912 POLA2 RAP1GAP2 SPATA7 ENSG00000197536 MTND6P7 AC112907.1 ADNP ENSG00000255519 PLA2G4C
ENSG00000233509 ENSG00000255575 RNU6-716P ARLN ENSG00000280042 ENSG00000226604 AC027801.3 ENSG00000224459 RHOQ-AS1 ENSG00000222460 RPL7AP82 CSAG1 NPM1P40 PDSS2 NRSN2 ATP6V1C2 KLHL10 TAF1A SNU13 SYNRG ENSG00000242444 CD4 LINC02526 LOC100420647 MTATP6P4
DES RAB6D CHFR ENSG00000259117 RNU6-448P TCTN3 EWSR1 AC114877.1 RN7SL398P UMODL1 H2AX FUOM ENSG00000268510 AC007950.2 PPP1R13L LINC01494 TRBJ1-5 ACSL6-AS1 FPGT ENSG00000232046 IFI16 ENSG00000225808 RINT1 CRY2 DRICH1
AL031674.1 ENSG00000283535 ENSG00000279972 LINC02546 AC016831.5 ADCK2 ENSG00000248127 SLC19A3 MRPL32 PTX4 PPM1J ENSG00000282885 LOC105377858 TULP4 CNTNAP2 ENSG00000259475 CBLL1-AS1 ENSG00000227008 ENSG00000283186 RIC3 ZFHX2 DSTNP3 ENSG00000213440 ABI1 DDI2
ENSG00000235363 BCO2 ENSG00000236080 LINC01823 AC005736.2 ABRAXAS2 ENSG00000255051 PLPP7 ELMOD3 ADGRG7 GTF2F2P2 LINC02052 HMGB1P36 AC244021.2 GXYLT2 RN7SKP121 APRT ENSG00000260148 DUSP22 NLRP3P1 EMX2OS OGA TRBC2 RSRC2 AC004801.3
EFCAB6 ENSG00000251105 AC022140.1 MAPRE1 RBPMS-AS1 ENSG00000280116 CRIP1 ENSG00000230946 NRARP RPL21P29 KRTAP21-2 LINC01756 LINC01600 MATN1-AS1 IPO11 LINC00114 ALG2 ZNF614 AL137798.1 COMMD3-BMI1 TRPC3 CDC42SE1 CYP4X1 AP005329.3 DGAT2-DT
CSTF2T NMRAL1 LOC100507250 DIDO1 AC116096.1 PLBD1-AS2 SMARCD3 FIZ1 ENSG00000234695 RFESD ZNF25-DT POLR2J3-UPK3BL2 AP001442.1 ENSG00000228485 RNA5SP72 LRP8 FRMD3 ENSG00000259869 ENSG00000232369 ARAP1 AL161729.1 CCDC81 ENSG00000278966 LTF LINC02273
TTBK1 PPP1R16A FAM151B DNAJA2 LOC101927845 PDZD8 NUDT9 GSTZ1 TMC3 ATP5PDP3 ENSG00000266202 AC010271.2 ASB4 TMEM161B ITCH RPS15AP23 OR7G1 TAS2R5 LINC00472 ENSG00000213297 CHAMP1 PSMB6 CASD1 ZNF385B AL079343.1
CHD3 LINC02643 ENSG00000230953 AC022613.2 ENSG00000270607 XRCC6P3 CCDC57 MUS81 CCDC121 CD180 MMP24 HEATR1 ENSG00000237194 RPS24P12 SIGMAR1 AKR1B10 UBXN2B PLCE1 ENSG00000273345 ENSG00000279965 RPL9P11 NEK2 PGAM1P5 CLIC4 AF181450.1
EIF3LP2 ENSG00000225063 ENSG00000215464 RGS13 ENSG00000232354 AC027796.5 PDLIM3 RAB3GAP2 HSPA8P13 AC087392.5 ENSG00000277715 LCEP1 DDX54 ENSG00000149557 ATP8B4 SEMA3B RNU6-596P SNORA75 TMEM87B ENSG00000223653 GGA1 KLHDC2 TRAJ32 FGF19 ASB2
AC079336.3 POLR2C ZFPL1 ZNF493 LOC101930041 ENSG00000257488 METTL2A SCDAL C5orf34 RNVU1-27 ENSG00000260131 APTR TOR4A PGBD3P2 LINC03043 RND1 PRDM8 BPI ENSG00000251689 AL513314.2 ENSG00000214657 PITX1 PSMD2 PIGR TMCC2
ENSG00000254732 ENSG00000234509 MBD5 SLC38A5 OSBPL1A ZNF57 LOC101927164 ENSG00000249465 TIAM1-AS1 SAMD11 RBM14-RBM4 CD200 COL18A1-AS2 AL031056.1 AL355472.2 AL138955.1 GARIN5A ZNF169 AMPD3 COL3A1 COL21A1 KCNK12 PIP5K1B PYCR2 AL513218.1
LEP STAG1 ENSG00000229390 TMEM232 ZNF250 NR4A2 ENSG00000259752 RPL7AP13 FZD4 METTL14-DT ANO4 PSMC4 TRAJ31 ENSG00000272647 RPS14P6 KRAS PSMA8 ARAF DMGDH ENSG00000261970 AC018761.1 XYLB ITGB2 USP33 ENSG00000216657
H2AC14 EFHC2 AC104794.2 KCNQ1OT1 ZNF84-DT POLR2E ENSG00000248926 ENSG00000258072 PRXL2A WDR46 ENSG00000214999 ENSG00000259593 MIR374A PRAMEF31P ALKBH3 SLC28A2-AS1 RPP38 GLUD1P3 LOC100419894 LINC02235 LOC105369885 IGLV3-10 GAPLINC TRAV41 LINC01922
ENSG00000242816 ENSG00000261574 DYDC2 ENSG00000270378 ME3 ENSG00000242209 C12orf43 AC242842.1 B4GALT3 MIR4531 ENSG00000266960 FHOD3 FEZ2 SLC33A2 SKIC3 PTPA LOC107986208 FCHO1 SUPV3L1 LINC00618 AC126177.2 TNFAIP8 ENSG00000254014 RABGGTB ENSG00000234624
OBI1-AS1 SIL1 MUC1 AC005828.3 RASAL3 C1QTNF7-AS1 AL031123.2 ENSG00000249216 GNGT2 TJP2 AL590609.3 ENSG00000232465 LINC01944 RABEP1 AC137590.2 FCN3 AK2 ENSG00000260714 AC025437.4 ENSG00000250195 SCN7A SUCLG2-DT SNHG32 TRIM15 ENC1
B3GALT9 IGLV1-47 SOCS5P1 AHRR LOC100422013 VPS41 CAMP NDC1 LINC02331 S100Z AP000424.2 ELK1 ENSG00000213433 ZNF559-ZNF177 CTSS KIF6 LURAP1L-AS1 MIR4645 NSMAF AC012073.1 AC009063.1 AGAP3 ENSG00000223571 RNU6-531P RNU6-583P
ENSG00000265472 RHEX ENSG00000168746 ENSG00000214867 OR5AZ1P TTK CMAS ENSG00000268222 CBX6 H4C16 AL117348.1 PTH2 VWA3A CAPNS1P1 ZNF512 DYRK3 ENSG00000226239 BICD2 ENSG00000274259 RPS6P16 QNG1 LINC02284 AL022313.4 AC068014.1 RPEP1
TMEM38A ENSG00000255221 ENSG00000236292 ID1 UBE2D3 CPLANE1 SLC28A2 PRODHLP TAC1 LOC124906377 ATG4D MUCL1 SKAP2 CCDC51 ENSG00000237557 MIR3195 LOC105371200 ACVR2A C12orf42 BRD9 C1orf52 LINC03046 KRTAP2-2 ENSG00000233665 AC105020.5
ENSG00000215296 LOC645967 ENSG00000247993 NDUFB10 AP005137.2 ENSG00000224948 CFAP90 ENSG00000199730 AP000347.2 ENSG00000267156 KCNH3 RPL23 STK4 ENSG00000279176 ENSG00000223452 NR4A3 AL162391.1 MRTFA FADS2 SNORA68B ENSG00000270440 RPS16P8 AC093802.2 AK8 TCEAL9P1
ENSG00000237567 TRAJ47 ANKRD33BP1 CADPS FYB2 HDAC6 ENSG00000259273 TUBG1P FADS3 PLA2G6 BTBD3-AS1 RNVU1-1 SLCO6A1 AC021242.3 BTF3 PIEZO1-AS1 RPL37A AL021391.1 ENSG00000254213 AC118658.1 ENSG00000250292 RNU6-715P ERICH3 NYNRIN STAG3L1
RPL23AP6 ZNF709 AC111198.1 INTU AP1S3 TDG ENSG00000201600 HLA-E UBOX5 ENSG00000244313 LOC101928230 GHITM NBPF19 ENSG00000257477 GPR158-AS1 ADAM24P LOC124909376 ENSG00000226864 ARID3A RPL21P116 MIR4479 ENSG00000235008 C1QTNF1 ENSG00000258653 LCN2
ENSG00000278580 RBM28 ENSG00000271322 CFAP53P1 ENSG00000232848 ADI1P3 ZNF551 ZRANB2 ENSG00000250347 PHRF1 IL13RA2 LINC01003 JAKMIP2 LINC01623 ENSG00000256664 MRPS15P1 ENSG00000260498 UPF1 AC004918.1 RAET1E AC116025.2 ENSG00000244361 PRC1 RNU6-1004P UBTF
PRSS36 HOXA10-AS KLHL41 NANOS3 SYNE1 ALDH1L1-AS2 NR1D2 RAB26 AC097478.2 AC009511.2 GET3 ENSG00000225670 NAA35 AP000640.1 TRBC1 FAM156A G3BP1P1 CCDC117 HGFAC POGLUT2 TMC4 RPL6P21 AP005357.1 FMO1 PRR14L
NEDD4 ENSG00000231878 LMX1A LRRC3 ZNF543 NUP50 LINC00587 STARD4-AS1 ATOH7 CAVIN1 RNU5A-3P MIR550A2 CCDC106 GIRGL TRPT1 COPS3 ENSG00000276897 KDM4C ENSG00000277192 ZNF502 ENSG00000258017 CIAPIN1 AC012508.2 HYAL3 EPHA5
TMEM258 SRGAP1 ENSG00000213184 WDR76 ENSG00000198106 COX17 MTCO3P27 USF1 TCF24 LOC100421468 SLC35E1 DHRS7 LCP2 ENSG00000248778 DGCR8 BACH2 PRELID3BP5 ENSG00000249055 AC100835.1 MIR548J GAL3ST3 LINC02691 AL392089.1 UFSP1 PCYOX1L
ENSG00000270506 ENSG00000280387 PKP1 LOC100130612 NKTR ABCB10 RNPEP SLC43A1 SLC12A9 ZRANB2-DT MIR521-2 SGPP2 MSMB PPM1M HIPK1 ELMOD1 SEMA4F WNT2B AC005632.3 KCTD17 STX11 AC013724.1 SEC23A-AS1 GM2A AC114808.1
DDIAS AC023442.2 PITPNM3 CDKL5 ENSG00000253186 SLC25A21-AS1 RN7SKP5 FAM219A DCAF4 RASSF2 SOX13 TTYH1 RAPGEF5 SIGLEC7 FBXO32 NDUFB4P6 RBP5 WLS HDAC3 RNU6-1034P GNAI1 GAPT CXCL5 LINC02444 RNU6-2
AL138995.1 H2AC17 SHB ENSG00000260240 ENSG00000250362 TCF7L1 ENSG00000266997 ANXA2 AL360013.2 HAMP SLC34A3 RNA5SP345 PTX3 ISL2 ENSG00000224195 ENSG00000269032 ELOVL5 RN7SKP234 ZNF699 PTCD2 ENSG00000257818 LINC02789 LOC101927798 SLC26A7 ENSG00000283263
FLT4 MTMR9-AS1 RNU7-46P LINC00533 FDPSP6 DIAPH3 AC015726.1 FAM3B IGHD5-18 SMIM14 LINC00839 ENSG00000221514 CNTN3 ENSG00000236591 ENSG00000279235 THBS4 RNU6-323P ZFYVE26 FAM185A ENSG00000278448 LTB ENSG00000264187 RFX6 ENSG00000244153 SMG7-AS1
NUP188 AKR1C7P EML2-AS1 RNU6-862P AC007823.1 TMC6 ENSG00000279977 HSF2 MTCL2 ANKRD11-AS2 AP002505.1 NOC3L TSHR LOC101928417 ENSG00000273537 ZNF292 MTCO2P3 AC112907.3 PKP2 ENSG00000238220 AZIN2 SNORD63B NUP155 C17orf100 CENPT
ENSG00000236274 TMEM225 RN7SL518P AC083836.1 RNU6-1169P NAA50P2 EIF3D TAAR5 IL17RE ENSG00000275875 ACTR3-AS1 SLC38A4-AS1 SERPINB6 ENSG00000241621 HACL2 ATP5MF RN7SL220P PLIN5 FIP1L1 KCNK2 AC090164.3 NTS RN7SL241P DLK2 ZNF575
RNU6-386P TPT1 AJ009632.1 CT66 FZD6 ANGPTL5 AC010486.2 SHFL MIR1276 AC006511.4 AC103564.1 CYP46A1 TP63 CEP63 ENSG00000213253 SYNGAP1 IGLV5-37 NOM1 ENSG00000236790 AL513320.1 EFCAB6-DT PSMD9 KDM4B ENSG00000248693 LGALS8
VEGFD ZNF587B PLCH2 AC106875.2 ENSG00000259521 VN1R103P TCOF1 SEC11C PLCXD1 RIPOR3 CLMP TIMM17B HNRNPAB RN7SL864P RGS12 ENSG00000253173 WDR35 EMC4 CAP2 RNU1-14P CYTH2 TMEM101 ARID2 GPATCH2L ENSG00000206145
ENSG00000280828 MIR5706 BX284668.6 ENSG00000264772 MSRA LOC124900352 CASZ1 ENSG00000236993 AC079921.2 TMPO-AS1 RPL3P4 ENSG00000259161 POSTN FADS1 DSCAM-AS1 ENSG00000241529 ENSG00000237887 LILRP2 ENSG00000259354 AC005757.1 ARHGAP11A S1PR3 TNFSF13 ZNF195 UQCRH
ENSG00000232487 CRACR2A ENSG00000253631 DDX56 TRAJ35 TRPC6 ENSG00000255442 SP4 ENSG00000279388 UBE2E2-DT OSBPL9P3 RPL36P12 LOC102723536 ENSG00000224885 GALNT6 AL023806.1 RANBP3L HOMER2 SNX30-DT CYB5D2 GDPD3 AC111149.2 DDX46 OR10V2P AC104564.5
MIR6860 GRWD1 LINC01755 EIF3B MTND4P24 AC027117.1 MIR6124 PTRH2 CEP192 ENSG00000260093 SLBP ENSG00000235361 RNU6-308P ENSG00000265794 TRAPPC6B ENSG00000276670 MIR4519 PSCA ENSG00000230641 AC092941.1 KIF21B XPO1 ENSG00000283422 TIAL1 IL36A
AC243571.2 TMEM59 SLC47A1 TEAD4 ENSG00000279071 SEMA4G ENSG00000283321 LRRC73 STUB1 ENOSF1 LINC02150 ENSG00000279142 MIR132 ENSG00000214264 CDC42EP5 ENSG00000257221 RPL35AP14 ENSG00000271340 RRAGC-DT UBN1 LMOD3 AC016586.1 AC093903.1 DPH6-DT ENSG00000232121
REEP3 MIR3167 RNU6-1236P KAT8 RPP14 FASTKD4 DCST1-AS1 ARIH2 FUT2 EVI2B PRDM9 CYCSP52 RPL36AL ENSG00000226970 ENSG00000223679 HTR5A AC244517.9 FGD3 ENSG00000254771 AL161638.2 FGFR2 ENSG00000250039 ZBTB7B SKOR1 LINC00853
AC123595.2 ENSG00000279174 ANKRD65 ENSG00000215199 ZNF875 OTUD7A ALLC LINC01465 ENSG00000259747 ENSG00000267314 SNORD28 FRG1-DT ENSG00000258675 IGLVI-42 RASSF8 ENSG00000278778 NSUN7 LOC105375875 AL390778.2 CDC42EP4 CCDC59 KRT18P60 LINC01016 ENSG00000228639 USP40
BPIFA4P XKR9 ENSG00000266736 POLG-DT SFN NSUN6 RASIP1 LOC105370047 LINC02227 SNORD92 PEX11B AC011445.2 ENSG00000229849 ITGB4 FAH AC018653.3 RBM22 EXOC6 METTL3 PSME2 RFC3 IGSF9B EPSTI1 AGBL4-AS1 AL138749.1
ENSG00000282836 MYADM GSTO3P ENSG00000232115 SETD3 LOC100422687 ENSG00000273721 ENSG00000224771 ENSG00000258465 LOC107984918 HOXB7 FAM174A AC025576.1 INSR RBM25 CEP57L1 AC136475.8 DOCK5 CCNB1IP1 OR5B17 RPS20P20 ENSG00000232059 NOTCH4 DPY19L4 ATF6
RNU5E-6P ENSG00000254966 MRPS2 RNU6-16P C2orf78 ENSG00000266282 AC064836.3 EFNB2 E4F1 LOC124904613 RNU1-51P ENSG00000283196 ENSG00000232750 MELK KCTD19 ENSG00000260806 MARK4 GTSF1 AC064807.3 HNRNPD TFPI GATB LINC02610 SGO2 GUCD1
GPR37L1 RPS6KA1 DHH ENSG00000267475 MED14 LINC02963 ENSG00000219747 AC010451.2 ENSG00000231802 AC134043.2 TOMM70 ZFX-AS1 ATP2A3 EDF1 KALRN UTP11 ENSG00000229612 SNX12 SDSL ENSG00000240695 OR9A3P COX7A2 AL365181.4 RPL17 CKLF
ENSG00000278206 EFCAB9 ENSG00000258647 RPL34-DT GTF2F2 IRF6 LUZP2 ENSG00000279283 GNB2 GNA12 KLF11 TIAF1 NKPD1 PADI2 DIAPH1 LCN15 AC087276.3 SMG7 CBL LOC124903372 AC104777.1 ZNF790 RAB6C-AS1 MCM6 F2R
